Organism: Homo sapiens
Source: ChEA3 tissue library, innate immunity
Content: genes co-expressed with the factor in samples of this tissue

Co-expressed genes (300):
AGAP13P, REXO1L3P, RP11-524L6.2, ZNRF2P1, RP11-697N18.3, TMEM235, TPM3P1, AC007560.1, AC078899.1, RP1-159M24.1, KLRC4, NACAP8, GARIN5A, AC010150.1, STARD6, MTATP8P2, RP11-80H5.5, CLXN, MIPEPP3, ACTBP14, RP11-353N4.5, OSCP1, DHRS4L1, ZC3H11B, CPLANE2,
RPL23P2, HCG4P7, IL23R, PRRG2, ACTRT3, DLX6, C10orf55, FUNDC2P2, RP11-297L17.6, PGAM1P5, LYPD4, RP11-20I23.3, PCSK1, RPP14, NRL, RP11-211G3.2, RP11-45M22.4, LRRC37A5P, RP11-262H14.5, SPATC1L, C1orf74, XKR6, RAB8A, APOC1P1, CRACDL,
C1QTNF5, ANKRD39, BLOC1S4, MS4A4A, ALDH4A1, EDA, MAN2B2, CREG2, CYP2S1, DEPDC7, LRRK1, ZXDA, MTND2P29, STRA13, MTBP, GRK4, CSTF1, BEND2, EPM2A, SIGLEC11, POM121B, INVS, CYB5R1, HAGH, CCDC25,
SLC35E4, OFD1P10Y, SPR, NTNG1, ABCC11, IGLV6-57, DEFB116, GAPDHP61, AC009299.4, TSLIG3C, MED31, RP11-540D14.8, RPL23AP53, RP11-1021N1.1, FADS3, VAMP3, FPGT-TNNI3K, LRRC2, GOLGA8EP, DENND2C, BOLA2B, EID2B, GOLGA8DP, SCGB3A2, PDZD7,
FKBP7, ATG12, S1PR5, KCNK15, ZBTB49, HHLA1, MUC3A, IGHMBP2, PPP1CA, ABCC6P1, GAPDHP56, BSG, SNTG2, MTCO1P1, MTCYBP17, OR10D4P, AC069368.3, KRT28, MTCO3P7, DCTPP1, CTD-2272G21.1, OPRPN, SEC14L4, PSMG2, PPIB,
MTND5P30, QPRT, GLYCTK, ZNF670-ZNF695, PDCD2L, RAB6C-AS1, ABHD16A, HMGN1P14, ALG1, MTND6P7, OR2N1P, CEACAM19, GABRP, GSTT1, PANK2, HEATR3, MTND5P8, SELENOT, CCDC172, AC098817.5, SLC27A3, AC062016.2, AARD, SCAMP3, SCIMP,
SPTLC3, AC092646.1, FFAR4, AP000705.8, MTCO1P15, CACNB4, RPS19BP1, FURIN, POTEJ, KRT18P56, DPCD, NEFMP1, GPR155, RP11-599B13.6, CBLC, MTCO3P39, AC009237.4, TPCN2, FBXO15, TOR1A, LPAR5, MTND4P21, SERPINA1, ZC3H12D, SMIM7,
RP11-702C7.2, MTND3P7, AKAP5, SCLY, HGSNAT, TTC9C, DEMA1, NAGPA, TMT1B, FZD5, LDLRAD3, SMUG1, ZNF35, ZHX1-C8orf76, TET2, OR2F1, BICC1, AC015922.5, GASK1A, FHOD1, COG8, SPATA31A7, USH2A, SIPA1, SDR39U1,
SDF2, POTEC, CFAP299, SIGLEC7, GCSHP4, RP11-341A22.1, GINS4, NAXE, NCBP2AS2, ATXN3, CDK2AP2, AC007875.2, LRRC19, ZNF773, UNC93A, RP11-266K4.1, EMC7, UPK1A, CTD-2006C1.13, RP11-306K13.1, KCNK6, WTIP, REXO1L1P, FAM117A, MAN1C1,
SLC38A11, RP11-25L5.2, ABC7-481722F1.1, CSTP2, TMEM97P2, CDY12P, CDY13P, LL22NC03-102D1.16, RP11-463J7.1, COMMD2, AC007322.1, MTND3P3, AC005588.2, LRRC53, RRS1, SLC17A4, THAP7, PRPS1, FOXQ1, ERCC3, RP11-656A10.1, SLC67A1-AS, CCNO, MED8, ITPRIPL1,
USP9YP12, TMEM102, ANGEL1, GNRHR2, IGKV3OR22-2, CTNNAL1, PGA3, SYNJ2BP-COX16, AC009947.2, RP1-43O17.1, DEFB128, SUMF2, UGT1A5, CYP4A26P, OR5BH1P, RP11-485O14.1, PARD6B, GTF2H1, MTND2P22, MED18, PXMP4, SCIN, OR2AT4, SAC3D1, LSM1P2,
SPRR4, CARD9, RP3-406C18.1, KRT15, DEFB106B, CREG1, APOL4, AQP3, MTND6P16, MARK2, EFCAB11, ADGRF2P, ZNF519P3, ZNF280B, CEP43, RP11-54J7.2, TMEM45B, RP11-340I6.11, SNRPGP16, BP-2168N6.1, KRTAP19-10P, RPL18AP17, CDC27P1, RP11-118E9.1, RGS9

Transcription factor: FOXD2 (forkhead box D2)
